GO term: Atg1/ULK1 kinase complex
Species: Schizosaccharomyces pombe
Database: Gene Ontology annotations
Description: A protein complex consisting of Atg1 (or Atg1 homologs e.g. ULK1, ULK2 in mammals) and Atg13 along with other proteins that regulate its function (e.g. Atg17 in yeast or RB1CC1(FIP200) in mammals). This complex has serine/threonine protein kinase activity and is involved in autophagosome formation.
Identifier: GO:1990316
Synonyms: ATG1 kinase complex; ATG1-ATG13 complex; ATG1/ULK1 signaling complex; Atg1p signalling complex; autophagy-initiation complex; ULK complex
Parent terms: is a serine/threonine protein kinase complex; part of cytoplasm
Aspect: cellular component
Evidence codes: EXP inferred from experiment; IBA biological aspect of ancestor; IDA direct assay; IEA electronic annotation; NAS non-traceable author statement

Genes annotated directly (5):
- atg1 (autophagy serine/threonine protein kinase Atg1): part of, EXP PMID:34499173; NAS PMID:34499173
- atg101 (protein Atg101): part of, IDA PMID:26030876; EXP PMID:34499173; NAS PMID:34499173; IBA
- atg11 (autophagy associated protein kinase regulator Atg11): part of, EXP PMID:34499173; NAS PMID:34499173; IBA
- atg13 (autophagy-associated protein kinase regulatory subunit Atg13): part of, EXP PMID:34499173; NAS PMID:34499173; IEA; IBA
- atg17 (autophagy-associated protein kinase activator Atg17): part of, EXP PMID:34499173; NAS PMID:34499173; IBA
